# ZNF440 (zinc finger protein 440)

Organism: Homo sapiens
Source: ChEA3 tissue library, urinary
Content: genes co-expressed with the factor in samples of this tissue

Co-expressed genes (300):
ZNF321P, TBX3, ZNF561, ZNF552, ZNF846, SIDT1, ZNF562, TMC7, ARFGEF3, ZNF439, PSMD10P1, FER1L4, CRIPTOP5, IKZF2, ZNF320, REL, ZNF799, USP31, SDR42E1, SMG1, RP11-507K12.1, ACP6, ANKMY1, RP1-315G1.1, DDI2,
RP5-1049G16.4, CCSER1, SACK1F, ACOXL, ZNF528, ATP8B1, TRAK1, DDX18P5, POLR2J2, OMG, ST3GAL5, SLX4IP, SGPL1, ZNF587B, GSDMB, IPO5P1, SERINC5, DHRS2, SPG11, PGAP1, ACTR3C, CYP4Z2P, WDR74, KRR1P1, TMEM154,
ARID1B, LCOR, ZNF626, SPDYE16, JMJD7-PLA2G4B, NDUFS5P1, RPL37P1, ZNF808, IQANK1, ELK4, PTK6, B4GALNT2, CRACR2A, RP11-22B10.3, RP11-995C19.2, LIMD1, ZNF814, GS1-165B14.2, RABGAP1L, DENND2D, ZNF493, SPATA31G1, SAMD12, WASH5P, DGKH,
MR1, AVL9, MAVS, RNF213, RP11-124L9.1, NADSYN1, ZNF737, CDC42EP3P1, PSD4, AC006461.2, NF1, GRHL2, HLA-DQA1, BTBD16, SPDYE10, SPDYE8, RP11-420A21.1, SORL1, TP63, VPS13B, FNTA, RALGAPA2, HSD17B2, ADGB, CYP19A1,
IKBKB, POU5F2, SLC68A2P, BNIP3P25, NIPAL2, SRP72P2, RP11-8L18.3, ZNF91, EMP2, RP1-95L4.2, TIGD1, BNIP3P8, FSIP2, RP11-11M20.2, PLEKHM1P1, FRY, ATF7IP2, SZT2, BRAF, RP11-798G7.4, CYP4F12, ZNF600, NPIPB4, TANC2, RP11-631M21.7,
SMG1P1, ZNF662, ERVW-1, GS1-124K5.2, RP1-168P16.3, BNIP3P42, SLC35E2A, POC1B, ARFGEF1, ZNF587, APOL4, ZNF586, BRI3BPP1, ZNF611, AC002543.2, ARHGAP32, CYB5R2, KRTAP5-7, KB-1562D12.2, ZNF75BP, TTC6, PIK3C2B, CYP3A5, ZNF708, CTD-2062A1.2,
RP11-556O9.4, SNX31, BLCAP, PPARG, CMYA5, FOXA1, PPFIBP2, ENTPD3, RP11-22C11.1, FRK, TSHZ2, ADAM10, RWDD4P1, RP11-474L11.5, CROT, SH3TC2, POF1B, ZNF700, BCAS1, TATDN2P2, TMEM63A, AAK1, KARS1P1, HECTD2, NPEPPS,
SCGB2B3P, RP11-255H23.2, ZNF442, AGO4, CENPUP2, TRIM66, DLEU1, ZDHHC20, SFT2D2, OSBPL2, ZKSCAN1, GAPDHP42, AC009060.1, MAP3K5, ZNF630, RPS27P1, SPDYE3, CTD-2566J3.2, RSKR, BNIP3P39, MAST4, UBAP1L, RP11-332O19.2, GSTO2, AP004289.1,
ZNF264, VPS13D, UBN2, SMG1P3, RP11-420K14.6, TYRO3P, EHF, NPAS2, TET2, HAS3, ZNF506, RP11-188C12.2, LONP2, VSIG2, ALOX12P2, THADA, RP11-1023L17.2, BNIP3P26, NOPCHAP1, ZNF66, AHR, ACSBG1, SLC14A1, TRIM38, ERN2,
ZNF160, SLC23A2, UVSSA, AC091492.2, ZNF736, RP11-629O1.3, EFCAB3, MARCKSL1P1, VPS13C, AP000769.1, PFN1P2, NPAP1, SPDYE2, ZNF436, CFLAR, RP11-180P8.4, INPP4B, ACER2, TPM3P9, KRTAP5-9, ZNF69, MCTP2, TRERF1, MLANA, ZNF443,
FHAD1, ZNF121, ZNF100, NRBF2P5, BRWD1P3, MARK3P1, PADI3, BMP2KL, PLA2G2F, ZNF83, FAM174B, ZNF28, ZNF551, PLEKHH1, TC2N, RAD51B, SPICE1, ZNF107, VMAC, RP11-453N18.1, USP34, DDHD1, ZNF81, KANSL1, RP11-295B17.6,
ANKRD50, PARP4, UGT1A13P, NSD3, POU5F1P4, BCAS3, GDAP2, TMPRSS4, ZNF682, RAPGEFL1, SLC38A2, ADAM32, MEAK7, MSI2, ZNF559, ZNF486, ADAD1P2, ZNF429, KMT2C, BNIP3P10, SYTL1, INPP4A, ARL17B, KYNU, RP11-124L9.2
